# SP8 (Sp8 transcription factor)

Organism: Homo sapiens
Source: ChEA3 tissue library, hematopoietic
Content: genes co-expressed with the factor in samples of this tissue

Co-expressed genes (300):
HTR6, SDCBP2P1, RP11-441G8.1, RP11-14I2.2, MT1P1, KRT8P30, DCAF13P2, PFN1P6, RP11-944L7.6, URAHP, PAICSP3, NDP, OR51H1, RP11-616L12.4, PIANP, OFD1P1Y, AWAT2, KRASP1, ABCD1P2, RP5-1174J21.1, PDYN, AC008264.4, CT47A12, ZFHX3, EFCAB9,
RPL36AP51, SULT1C5P, RP5-1052M9.1, ALG1L15P, RP11-760D2.7, AC108938.5, SLC6A6P1, HNRNPA3P6, TAOK2, RPL5P20, GABRB1, PSMC1P2, SF3A3P1, RP11-713C19.2, SNRPGP15, RP11-67P15.1, H2AC20, H2AC21, PLCG2, DEFB109A, DRC4, FMN2, FEZF2, H1-4, RPL3P11,
GDF5, RPL36AP40, FUT5, FBN2, RPL23AP83, TBP, AMFR, TUBBP2, RP11-809N8.5, DLX6, SP6, ISM1, ZYG11A, H2AC13, RP11-687F6.4, H2BC4, EVX1, ODAD3, PRTG, PODXL, RP11-440E5.1, NRSN1, RP1-34B20.21, RP4-775C13.1, GJA1,
SALL1, SHISA6, RPL12P19, SNRPGP10, SLCO2A1, FREM2, SOX17, DIO3, PPEF2, FIGNL2, TRIM49C, H2AC6, MTATP6P2, RPL7P48, STARD8, H3C15, H3C14, SP5, CLDN6, SMAD6, ETV1, CHCHD3P3, SPRY4, RPRM, HAND1,
BAMBI, RP3-369A17.6, H2BC18, FAM47E-STBD1, MBD3, HNRNPA3P12, SFRP2, LIN28A, CDHR5, BLID, DUX4L19, MATN3, NKX1-2, FLRT3, AC073150.6, RIMBP3C, KRT8, RPS15AP38, SNAP29, ZNF725P, H2AC7, OR7E101P, COL19A1, H3C7, RASSF9,
TTC39B, ZFYVE16, RPL15P1, FAT1, LRRN1, DDX50P1, GLI3, ITLN2, TNC, COL11A1, ZNF354B, SYTL5, COL4A6, APLNR, CST1, ACTC1, FTH1P2, CDH11, LYPD6, CIBAR2, MARCKSL1P1, KRT16P2, SLIT2, KRT16P1, MYL7,
H2BC17, H4C11, PLXNA1, PDGFRA, LPAR6, OR7D2, RP11-703I16.3, H2AC18, RPL23AP30, BMP4, TENM3, KITLG, CCKBR, H2AC15, IRS4, LHX1, CST2, BTBD8, COL9A1, NEB, RP11-235P11.1, HAPLN1, TEAD2, KRT18, H2BC11,
H1-2, ZIC3, UBE3C, CFC1B, PCDH18, IL23R, RP11-804M7.1, SLC38A7, OR5H5P, ARF1P2, H2BC5, FSCN1, ARHGAP40, PTMS, RP11-1012A1.7, GFRA1, KRT16P3, COL26A1, NTS, H2AC4, BNC2, MSX1, FLNA, CDX2, PRRX1,
CSPG4P11, PDE10A, DISP2, PEG10, TEAD1, CCR6, RP11-466H18.1, KCND2, GPR37, MARK1, NES, FTH1P15, H1-5, FAAP24, H3C1, RP11-74D7.1, AC008686.1, H3C2, RP11-179A10.2, ALPK3, HMCN1, WLS, RAD51C, H4C4, RHOBTB3,
H3C10, WNT5A, NDUFAF1, PTPRU, SH3PXD2B, H3C8, AC018892.9, KRT77, FOXO3B, ZNF543, HELZ2, ANKRD1, NOTCH3, H2AC8, RSPO2, LIN28B, RP3-391O22.1, ANKRD30BL, ADAMTS6, PSD3, IGF2BP1, LPAR1, TBXT, SOX9, LAMC1,
H2BC21, AMOTL2, CTD-3222D19.2, EMX1, GPRC5B, PTGFR, CATIP, GSR, ANO4, EFS, RHOB, RP11-439L8.2, FNDC3B, SOX11, RP11-475C16.1, AFDN, MAGEB17, SLC39A2, RND3, H2BC12L, NFAT5, SHISA3, NT5E, H3C11, IRS1,
ARID3A, RTEL1P1, CFC1, SNPH, RP11-40A7.2, STUM, CTD-2410N18.5, LRIG3, PITX2, SRP9P1, DYNC1H1, H1-3, TBX18, CASP16P, MMP15, FLNC, CST4, SMIM12, FBXL7, CACNA2D2, RP11-239C9.1, H2BC13, FRAS1, RP11-367G18.2, H3C12
